Organism: Homo sapiens
Source: Harmonizome dataset DisGeNET Gene-Disease Associations
Set type: disease
Association: gene-disease associations curated from genetic association studies
Measurement: genetic association by data aggregation from genome-wide association and other genetic association studies

Genes (226):
ABAT, ABCG2, ACSL4, ACTB, ACTN1, AGO2, AKR1B1, AKT1, ANXA1, ARF1, ARHGAP1, ARHGAP11A, ARRDC3, AURKA, BCAR1, BCL2, BIK, BMI1, BRCA1, BRCA2, BRD4, BSG, CAMK1D, CANX, CAV1,
CBL, CCDC8, CCL2, CCR2, CD151, CD163, CD24, CD274, CD44, CD74, CDC42, CDH1, CDKN2A, CENPE, CIP2A, CLDN1, CLDN7, CLDND1, COL11A2, CRYAB, CSPP1, CTNNB1, CTTN, CUL4A, CXCL8,
DCLK1, DDR1, DKK3, DNMT1, DUSP1, DUSP4, DUSP5, EGF, EGFR, ELAVL2, EPCAM, EPHB2, ERBB2, ESR1, ESR2, ESRRB, ETS1, EZH2, FABP7, FAT2, FBP1, FLNB, FLT4, FN1, FOXA1,
FOXA2, FOXC1, FOXC2, FOXF2, FOXM1, FOXQ1, FSCN1, FTO, FZD7, GABRP, GATA3, GCNT2, GLI1, GLO1, GLS, GRB2, GRM1, HAS2, HDAC2, HES1, HGF, HMGA1, HORMAD1, ID4, IDO1,
IGF1, IGF1R, IL13RA2, IL17B, IL17RB, IL1A, IL1B, IL1RN, IL6, INAVA, INPP4B, ITGA5, ITGA6, ITGAV, ITK, KDM1A, KDM5B, KHDRBS3, KIF5A, KIFC3, KLF12, KLF5, KRT14, KRT5, LEPR,
LGALS7, LGALS7B, LOXL2, LYN, LYVE1, MAP3K14, MAP4K4, MAPK1, MAPK3, MAZ, MBD2, ME1, MELK, MET, MFAP5, MGMT, MLH1, MMP14, MMP7, MMP9, MSH2, MSLN, MYBL2, MYC, NDRG2,
NES, NOS2, NRAS, NTRK1, PARP1, PDCD6IP, PDK1, PDPK1, PDPN, PGR, PHIP, PI3, PIK3CA, PIK3CB, PIK3CD, PIK3CG, PINX1, PLA2G4A, PLAU, POSTN, PPP1R9B, PREX1, PRKCA, PRKCB, PRKCD,
PRPF31, PRRT2, PTEN, PTX3, RACGAP1, RAD50, ROPN1B, ROR1, RPS6KA3, S100A2, SALL1, SALL4, SIRT2, SKP2, SLC22A3, SLC2A1, SMN1, SMN2, SNAI1, SNAI2, SOX10, SOX11, SRC, STAT3, SUV39H1,
SYK, TAFAZZIN, TFRC, TGFB1, TGFBR2, THY1, TNC, TNFRSF11A, TOX3, TP53, TRIB3, TRIM21, TWIST1, TWIST2, UBE2C, UGT8, USP21, USP9X, VEGFC, VIM, VWF, WNT5A, WNT5B, WWOX, WWTR1,
YBX1

Set: Basal-Like Breast Carcinoma
Link: https://www.disgenet.org/browser/0/1/0/C3642347
